Organism: Rattus norvegicus
Source: Reactome, Enrichment Map gene sets
Note: members projected from human orthologs

Genes (10):
- Dbt (dihydrolipoamide branched chain transacylase E2)
- Dlat (dihydrolipoamide S-acetyltransferase)
- Dlst (dihydrolipoamide S-succinyltransferase)
- Fdx1 (ferredoxin 1)
- Gcsh (glycine cleavage system protein H)
- Lias (lipoic acid synthetase)
- Lipt1 (lipoyltransferase 1)
- Lipt2 (lipoyl(octanoyl) transferase 2)
- Ndufab1 (NADH:ubiquinone oxidoreductase subunit AB1)
- Nfu1 (NFU1 iron-sulfur cluster scaffold)

Pathway: Protein lipoylation
Identifier: R-RNO-9857492.1
